# Furan 

Organism: Rattus norvegicus
Source: miEAA, SM2miR mature

microRNAs (30):
rno-miR-194-5p rno-miR-22-5p rno-miR-451-5p rno-miR-374-5p rno-miR-199a-3p rno-miR-211-5p rno-miR-184 rno-miR-122-5p rno-miR-200a-3p rno-miR-193a-5p rno-miR-192-5p rno-miR-335 rno-miR-136-3p rno-miR-181c-5p rno-miR-193a-3p rno-miR-204-5p rno-miR-378a-3p rno-miR-448-3p rno-miR-200c-3p rno-miR-376b-5p rno-miR-200b-3p rno-miR-199a-5p rno-miR-26b-5p rno-miR-146b-5p rno-miR-141-3p
rno-miR-215 rno-miR-218a-5p rno-miR-379-3p rno-miR-429 rno-miR-203a-3p
